Organism: Bos taurus
Source: Gene Ontology annotations
Aspect: biological process
Evidence codes: IBA biological aspect of ancestor; IEA electronic annotation

Genes annotated directly (2):
- AGXT2 (alanine--glyoxylate aminotransferase 2): involved in, IEA; IBA
- GPT (glutamic--pyruvic transaminase): involved in, IEA

GO term: L-alanine catabolic process
The chemical reactions and pathways resulting in the breakdown of L-alanine.
Identifier: GO:0042853
Synonyms: L-alanine breakdown; L-alanine catabolism; L-alanine degradation
Parent terms: is a amino acid catabolic process; is a proteinogenic amino acid catabolic process
